# response to testosterone (GO:0033574)

Organism: Mus musculus
Source: miEAA, GO Annotations indirect mature

microRNAs (25):
- mmu-miR-10a-5p
- mmu-miR-10b-5p
- mmu-miR-1192
- mmu-miR-129-5p
- mmu-miR-136-5p
- mmu-miR-1895
- mmu-miR-290a-5p
- mmu-miR-292a-5p
- mmu-miR-3074-2-3p
- mmu-miR-3082-5p
- mmu-miR-3097-3p
- mmu-miR-339-5p
- mmu-miR-3473d
- mmu-miR-362-5p
- mmu-miR-491-5p
- mmu-miR-495-3p
- mmu-miR-503-5p
- mmu-miR-509-5p
- mmu-miR-5135
- mmu-miR-539-5p
- mmu-miR-544-5p
- mmu-miR-674-5p
- mmu-miR-706
- mmu-miR-717
- mmu-miR-758-3p
